microRNA: mmu-miR-100-3p
Species: Mus musculus
Database: DIANA-TarBase v9

Targets supported by HITS-CLIP (2):
Dennd1b, Kmt2d
